Organism: Homo sapiens
Source: Harmonizome dataset CTD Gene-Disease Associations
Set type: disease
Association: gene-disease associations by manual literature curation
Measurement: association by literature curation

Genes (948):
PSD3, CAT, CHI3L1, WDR11, FAM107A, ROS1, STMN1, NTRK1, FTH1, HLA-A, HLA-B, TNF, CDKN2A, NTRK2, CCR4, MGMT, NTRK3, MYBL1, SPP1, ATRX, MSH2, MYLK, PTGS2, PLK1, SOD1,
IDH1, FGFR1, RTEL1, ACVR1, FGF2, PPM1D, TOP2A, TP53, PHLDB1, FBXW7, ATP1B2, RTE1, PTEN, MYB, H3-3A, BRCA2, APOD, GLM4, XBP1, TFRC, SLC5A5, HLA-C, PPARG, H3C2, CDKN2B,
IL12B, IL12A, DMBT1, LGI1, GDNF, ERBB2, BRAF, TERT, DMXL1, TNFSF10, GLM8, GLM5, BMI1, RAF1, MDK, GSTP1, GLM6, CCDC26, BAX, CASP3, CDKN1A, BCL2L1, BCL2, AKT1, JUN,
CDK2, CASP8, CDKN1B, MAPK3, RB1, MAPK1, IL6, RELA, CDK1, MAPK8, BIRC5, VEGFA, H2AX, HMOX1, BIRC3, ABCB1, IL1B, NFKBIA, SOD2, FAS, CASP9, ABCC1, CCNB1, IFNG, DDIT3,
CCND1, PARP1, MYC, MAPK9, XIAP, ATF3, NFKB1, MAPK14, MDM2, FOS, NOS2, CFLAR, ABCC2, CCNA2, MCL1, PCNA, GADD45A, CXCL8, MKI67, COL1A1, TYMS, CEBPB, CCL2, SERPINB2, F3,
ICAM1, TGFB1, PMAIP1, VCAM1, CCNE1, UBE2C, MMP3, GSK3B, CYP3A4, CTNNB1, TNFRSF10B, IER3, EGFR, CASP7, CSF2, BRCA1, IGF1, SP1, BTG2, TNFAIP3, BECN1, CDC6, BAD, NRP1, MMP9,
FASLG, EGR1, RRM2, IL2, BAK1, SERPINE2, SESN2, ABCG2, XRCC5, IGFBP5, NFE2L2, PDGFRB, CDKN3, ID2, CYCS, TNFRSF11B, GDF15, GCLC, BCL2L2, ABCC3, STAT1, STAT3, BIRC2, ASNS, HPRT1,
IRS1, ASS1, HSPA1B, KDR, HSPB1, CXCL10, NUSAP1, CXCR4, GSTM1, CCND2, E2F1, TRIB3, BID, NOS3, CHEK1, MMP2, ATF5, SERPINE1, HIF1A, CD36, IGF1R, PLK2, THBS1, BBC3, PTK2,
MTHFD2, NES, CXCL12, EDN1, GADD45B, PLAU, GFAP, CITED2, SESN1, BDNF, CYP3A5, DPYD, ODC1, TXNIP, XRCC3, GPX1, FBXO32, AGT, MBP, EDNRB, CDH1, KLK3, CYP1A2, SGK1, IL10,
SLC3A2, MAP2K1, GEM, VDAC1, BUB1, LGALS3, CDKN2C, MAP2K3, TXNRD1, FANCG, CD44, DDIT4, RGS2, CASP6, FN1, VLDLR, RAD51, RPS6KB1, SQSTM1, UNG, TNFRSF10A, MPO, RARA, UGT1A1, PRKCD,
HSPA5, DUSP2, KLF4, CYP2C9, PPARA, DUSP1, IFRD1, PRC1, CEBPA, MT1A, NAMPT, CCNB2, CCND3, TH, HSPA1A, HSPD1, AURKA, IL4, PPP1R15A, CHAC1, IL1RN, APP, CDKN1C, TPD52L1, TGFB2,
CXCL1, LEP, WEE1, RELB, NR1I2, EIF4EBP1, TAGLN, FLT1, SRC, GSTT1, CASP12, TIMP1, AREG, GSR, ARL4C, GRB10, SPHK1, EGF, CCL3, NGF, HSD17B2, DHFR, HSPA8, CCN2, MMP1,
HSPA2, EP300, CTSB, JUNB, DKK1, SPARC, EPHX1, PLAT, ATM, PHGDH, CD14, HBEGF, MCM4, GJA1, VIM, PLK3, DUSP10, MAP3K5, TNFSF11, CD40, FOSL1, HRAS, BUB1B, SREBF1, COL1A2,
H4C3, MYBL2, CDC20, EPO, NFE2L1, CASP1, NQO1, CDC25B, RCAN1, HSF1, CCL5, DIABLO, TGFA, BIK, ABCC4, CCNG1, BCL2L11, LIF, E2F3, LPL, G0S2, ERCC1, CCN1, DNMT1, CYP19A1,
DBF4, KRT8, ITGAM, LHB, TAP1, CXCL2, MCM2, GLS, KAT2B, ACTA2, CYP2E1, GPX3, CHEK2, INSIG1, TYMP, IL1A, SFN, MAP1LC3B, VDR, NDRG1, AURKB, SLC2A3, BGLAP, NUPR1, CASP4,
IKBKB, RAMP1, PIGA, DST, GCLM, CSRP3, RRM2B, CFTR, EMP1, CD83, CENPF, NR3C1, CD24, TOP1, IL1R1, IL18, XRCC1, PLA2G2A, ALB, TLR4, IGFBP4, ACKR3, CAV1, SLC20A1, CLU,
BCL2A1, CYP1A1, COL4A1, GATA3, KIT, CKS2, LDHB, THBD, UCP2, CASP2, MYH10, CTSD, GJB1, ERCC2, CSF1, CDC42, PMP22, RUNX2, LDHA, MAP2K6, MALAT1, CDC25C, MLH1, ALDH1A1, TNFSF9,
NDRG4, SMAD3, APAF1, ID3, ADM, CDK4, FASN, RFC3, ANXA3, RAD54L, KCNA5, SCD, NR4A1, GHR, CD274, CENPE, LYN, IGFBP3, CCL4, BCR, ABCA1, HMGB2, ANXA1, FOXO1, TTK,
OLR1, ITGAV, TCF7L2, HDAC4, COL3A1, ITPR1, LGALS8, MSMO1, MCM6, PROM1, MCM7, NT5E, SOCS3, CYP2D6, STAT5A, BUB3, ALOX12, ERBB4, MIR17, PHLDA1, FOXM1, QSOX1, MAD2L1, FGF7, GAPDH,
AGR2, G6PD, FKBP5, NFKB2, VWF, MIR20A, HMGCS1, ABCB4, ALAD, ESR1, FBP1, TP53I3, RAD23B, TP73, MAP2, NME1, IRF1, TP53INP1, BLM, FADS1, RAD50, APC, HERPUD1, PECAM1, TF,
KLF6, GADD45G, FYN, CREBBP, AKT2, MT1X, PPARD, CD68, ABCC5, NKAIN1, IFITM1, DUSP5, ABL1, CDC25A, CEBPD, IGFBP7, ATG5, PDGFB, MAFF, ARG1, BNIP3, MTUS1, TRAF2, OGG1, PKM,
S100A8, ECH1, IL7, CD38, GSTA4, TFDP1, ANXA2, DCN, POR, APEX1, MPST, NCOA3, CHUK, CCN4, MT2A, ACACA, APOB, MIR15A, S100P, KEAP1, SLC7A11, POLQ, FANCC, PTGS1, MTOR,
SLC22A5, TNC, GAMT, TFPI2, IL23A, KLF9, PNP, ZFP36L1, ANGPTL4, CAMP, TNFRSF1A, SMAD2, HDAC1, AFP, MDFIC, TCIM, BTG1, LBH, FSHB, TRPV2, TSC22D3, PHLDA2, LIG1, TNFRSF11A, CD151,
SPTLC2, IL4R, OCLN, MIR20B, SMO, ANPEP, PKP2, FHL2, SELE, LGALS1, WNT5A, ETS2, CRYAB, SULT1A1, PDP1, EIF2S1, NEK2, SLC1A5, GPX4, GBP1, TGIF1, XRCC6, POU5F1, AKR1B1, IL17RB,
SEMA3C, NBL1, INHBA, DNAJB1, TSC22D1, PTTG1, ARF1, MYO5A, PERP, NRG1, ITGB2, HGF, IGFBP1, ASPM, TK1, ATF4, TFAP2A, SP3, KIF23, FOSB, KPNA2, AQP3, HMGCS2, ACTB, CPT1A,
CTSK, SNAI1, NASP, MXI1, BMP4, TPM1, PTPN1, PBK, FDFT1, SLC2A2, UBC, AQP9, SOX4, PDK4, TIMP2, FABP4, SDC4, CDCA7, CDA, S100A9, DBN1, GPC1, CFB, SMAD7, JUND,
AIFM1, MAP3K1, PCK2, DCK, NCKAP1, EMP3, MBD4, PHLDB2, STC2, CCL20, CP, PALLD, LXN, HNRNPH1, CAPN2, PLEKHA2, CALR, MIR25, FANCD2, SLC22A7, ERBB3, CEL, ACAA2, LAMC1, WSB1,
HSPH1, PLA2G4A, FOSL2, SKP2, GFRA1, TPT1, SERPINB5, PRKCE, PRKCB, TPD52, ATP8B1, FOXA1, TMSB4X, IL1R2, NOS1, ITGB1, GPX2, CHTF18, TRERF1, E2F2, PPIF, CYBA, MELK, ANKRD1, PLSCR1,
GLO1, MMP12, RAC1, AR, MR1, JCHAIN, KIF14, PSAT1, PDK1, LTF, PRKAA1, ELF3, TNFRSF21, FDXR, PRL, SLC7A5, LDLR, NPPB, FABP1, KDM4B, RASGRF1, RGS17, PARP2, TOB1, MCM5,
PTGES, MAP2K2, HMGCR, NINJ1, ACO2, TUBB, TCF7, TPI1, MGLL, TNFRSF19, POLA1, TRAF1, ANLN, ABCG5, IGF2, CYP27B1, CCNG2, MCAM, CRP, PSRC1, HNF1A, KIF3A, KNL1, RAD54B, GRB7,
UGT1A9, ACLY, SLC2A1, FMO5, NCAPG, CPE, IGFBP2, NFE2L3, UROD, LCK, ATR, CD69, ASAH1, CYP24A1, PDE4B, STAT6, DCBLD2, SCN8A, XRCC4, PMS1, MIR34A, HES1, ELOVL6, HSP90B1, AXL,
ITGA2, NFAT5, PON1, SELENOP, HBB, PCLAF, TRA2A, ATF2, RUNX1, TFPI, NR2F2, DLGAP5, APOE, NAT1, CREB1, ALDH1A3, INS, PCK1, NR1H3, LSS, ARG2, SOCS1, RASD1, RBL1, COL6A3,
S100A11, ACACB, TFF1, RAB27B, CTNNAL1, GOLGA8A, TRIM24, CSTA, PHLDA3, POLE2, ESR2, PPIA, CENPA, YWHAE, LCN2, HSPE1, ZFP36, MYO6, ITGB3BP, XAF1, GSTM3, IDI1, MIR214, TNFRSF12A, RHOB,
PRKCI, TANK, FKBP1B, SDC2, UGT1A6, F2R, PPARGC1A, DUSP4, FEN1, SLC16A1, ARRDC2, CYLD, SLC22A8, CKM, SDC1, AKAP12, SYP, AP3S1, TMC4, KLRK1, CTSL, CTH, TNFSF4, COX6A2, TFAP2C,
CDK5R1, RECQL4, CLDN4, CA2, SLC31A1, GAS7, NCOA4, ITGA5, RRAS, PPP3CA, PPM1A, CD52, ETV4, BMP2, GATA6, ALOX5AP, NRIP1, RAD51AP1, FOXO3, WT1, LBP, AKR1C3, MIR378A, SULF1, VAV3,
CGREF1, NID2, EI24, FOXF2, ISLR, RHOF, KLF2, KITLG, PRDX2, HSP90AA1, EIF4B, DFFB, COL18A1, FBN1, RGCC, AKR1C1, ALDH2, FCGR2B, CCNF, MSH6, CSGALNACT1, NKD2, STK17B, CDC34, EDNRA,
TRAF4, CTTN, ATP5PO, RNF144A, NEDD9, RRM1, HMMR, EFNA1, EPCAM, CDK6, PIK3R1, RPS6, GLI1, FSCN1, MAPK13, PINK1, SOAT1, RHOU, FUT8, COL7A1, UGCG, KIF2C, ABCC6, F2, HSPB2,
ST3GAL1, NET1, DSC2, BCL6, TGFBR2, FGF1, UHRF1, DLG1, MAP4K4, CRIP2, STK39, MKNK2, FBLN5, HTRA2, CD27, RBM17, HLA-G, TNFRSF10D, ALOX5, SOX9, PTGER4, NFKBIB, GLUL

Gene list: Glioma
A cell type cancer that has_material_basis_in glial cells and is located_in brain or located_in spine. (Human Disease Ontology, DOID_3070)
Link: http://ctdbase.org/detail.go?type=disease&acc=MESH:D005910
